negative regulation of Wnt signaling pathway
Caenorhabditis elegans, Gene Ontology annotations

Any process that stops, prevents, or reduces the frequency, rate or extent of the Wnt signaling pathway.

Identifier: GO:0030178
Synonyms: down regulation of frizzled signaling pathway; down regulation of Wnt receptor signaling pathway; down-regulation of frizzled signaling pathway; down-regulation of Wnt receptor signaling pathway; downregulation of frizzled signaling pathway; downregulation of Wnt receptor signaling pathway
Parent terms: is a negative regulation of signal transduction; is a regulation of Wnt signaling pathway
Regulates: negatively regulates Wnt signaling pathway
Child terms with annotated genes: negative regulation of canonical Wnt signaling pathway (14)
Aspect: biological process
Evidence codes: IEA electronic annotation; IGI genetic interaction; IMP mutant phenotype

Genes annotated directly (6):
- C05G5.5 (Metalloprotease TIKI homolog): involved in, IEA
- axl-1 (Axin-like protein 1): involved in, IMP PMID:17601533
- apr-1 (Adenomatous polyposis coli protein;Adenomatous polyposis coli protein-related protein 1): involved in, IGI with bar-1 PMID:12023306; IGI with pry-1 PMID:12023306; IMP PMID:12023306; IEA
- pry-1 (Axin-like protein pry-1): involved in, IGI with bar-1 PMID:12023306; IGI with mig-14 PMID:12023306; IGI with pop-1 PMID:12023306; IGI with gsk-3 PMID:12023307
- plr-1 (putative E3 ubiquitin-protein ligase plr-1): involved in, IMP PMID:24401370
- eel-1 (HECT-type E3 ubiquitin transferase): involved in, IMP PMID:24643799

Further genes annotated to more specific terms (12):
- frm-10 (FERM domain-containing protein 8)
- gsk-3 (Glycogen synthase kinase-3)
- unc-37 (Transcription factor unc-37)
- gskl-1 (Protein kinase domain-containing protein;Putative serine/threonine-protein kinase gskl-1)
- cst-1 (Serine/threonine-protein kinase cst-1 37kDa subunit)
- cst-2 (Serine/threonine-protein kinase cst-1)
- frk-1 (Fer-related kinase 1)
- kin-19 (Casein kinase I isoform alpha)
- C44H4.6 (Protein kinase domain-containing protein)
- otub-4 (ubiquitinyl hydrolase 1)
- nphp-4 (uncharacterized protein)
- unc-4 (Homeobox protein unc-4)
